Amyotrophic lateral sclerosis
Homo sapiens, Human Phenotype Ontology gene annotations

Identifier: HP:0007354
Parent terms: is a Motor neuron atrophy

Genes with this phenotype in their diseases (53):
- PRPH (peripherin): Amyotrophic lateral sclerosis (ORPHA:803, obligate); amyotrophic lateral sclerosis type 1 (OMIM:105400)
- ERBB4 (erb-b2 receptor tyrosine kinase 4): amyotrophic lateral sclerosis type 19 (OMIM:615515); Amyotrophic lateral sclerosis (ORPHA:803, obligate)
- TREM2 (triggering receptor expressed on myeloid cells 2): Amyotrophic lateral sclerosis (ORPHA:803, obligate)
- LRP12 (LDL receptor related protein 12): Amyotrophic lateral sclerosis (ORPHA:803, obligate)
- FUS (FUS DNA/RNA binding protein): amyotrophic lateral sclerosis type 6 (OMIM:608030); Amyotrophic lateral sclerosis (ORPHA:803, obligate); Juvenile amyotrophic lateral sclerosis (ORPHA:300605, very frequent)
- SQSTM1 (sequestosome 1): Amyotrophic lateral sclerosis (ORPHA:803, obligate); frontotemporal dementia and/or amyotrophic lateral sclerosis 3 (OMIM:616437)
- TRMT2B (tRNA methyltransferase 2B): Juvenile amyotrophic lateral sclerosis (ORPHA:300605, very frequent)
- ATP13A2 (ATPase cation transporting 13A2): Juvenile amyotrophic lateral sclerosis (ORPHA:300605, very frequent)
- DAO (D-amino acid oxidase): Amyotrophic lateral sclerosis (ORPHA:803, obligate)
- CHCHD10 (coiled-coil-helix-coiled-coil-helix domain containing 10): frontotemporal dementia and/or amyotrophic lateral sclerosis 2 (OMIM:615911); Amyotrophic lateral sclerosis (ORPHA:803, obligate)
- TIA1 (TIA1 cytotoxic granule associated RNA binding protein): amyotrophic lateral sclerosis 26 with or without frontotemporal dementia (OMIM:619133, 8/9)
- SPTLC1 (serine palmitoyltransferase long chain base subunit 1): Juvenile amyotrophic lateral sclerosis (ORPHA:300605, very frequent)
- PSEN1 (presenilin 1): semantic dementia (OMIM:600274, 8/10)
- TAF15 (TATA-box binding protein associated factor 15): Amyotrophic lateral sclerosis (ORPHA:803, obligate)
- CCNF (cyclin F): Amyotrophic lateral sclerosis (ORPHA:803, obligate); frontotemporal dementia and/or amyotrophic lateral sclerosis 5 (OMIM:619141, 9/13)
- ERLIN1 (ER lipid raft associated 1): Juvenile amyotrophic lateral sclerosis (ORPHA:300605, very frequent)
- TBK1 (TANK binding kinase 1): Amyotrophic lateral sclerosis (ORPHA:803, obligate); frontotemporal dementia and/or amyotrophic lateral sclerosis 4 (OMIM:616439)
- SPG11 (SPG11 vesicle trafficking associated, spatacsin): amyotrophic lateral sclerosis type 5 (OMIM:602099); Juvenile amyotrophic lateral sclerosis (ORPHA:300605, very frequent)
- KIF5A (kinesin family member 5A): amyotrophic lateral sclerosis, susceptibility to, 25 (OMIM:617921, 12/12)
- GNE (glucosamine (UDP-N-acetyl)-2-epimerase/N-acetylmannosamine kinase): Juvenile amyotrophic lateral sclerosis (ORPHA:300605, very frequent)
- VCP (valosin containing protein): frontotemporal dementia and/or amyotrophic lateral sclerosis 6 (OMIM:613954); Amyotrophic lateral sclerosis (ORPHA:803, obligate); Inclusion body myopathy with Paget disease of bone and frontotemporal dementia (ORPHA:52430, occasional)
- MATR3 (matrin 3): amyotrophic lateral sclerosis type 21 (OMIM:606070); Amyotrophic lateral sclerosis (ORPHA:803, obligate); Vocal cord and pharyngeal distal myopathy (ORPHA:600, frequent)
- UBQLN2 (ubiquilin 2): amyotrophic lateral sclerosis type 15 (OMIM:300857, 34/40); Amyotrophic lateral sclerosis (ORPHA:803, obligate); Juvenile amyotrophic lateral sclerosis (ORPHA:300605, very frequent)
- CFAP410 (cilia and flagella associated protein 410): Amyotrophic lateral sclerosis (ORPHA:803, obligate)
- FIG4 (FIG4 phosphoinositide 5-phosphatase): Amyotrophic lateral sclerosis (ORPHA:803, obligate); amyotrophic lateral sclerosis type 11 (OMIM:612577, 9/9)
- ATXN2 (ataxin 2): Amyotrophic lateral sclerosis (ORPHA:803, obligate)
- CHMP2B (charged multivesicular body protein 2B): Amyotrophic lateral sclerosis (ORPHA:803, obligate)
- NEFH (neurofilament heavy chain): Amyotrophic lateral sclerosis (ORPHA:803, obligate); amyotrophic lateral sclerosis type 1 (OMIM:105400)
- GLT8D1 (glycosyltransferase 8 domain containing 1): Amyotrophic lateral sclerosis (ORPHA:803, obligate)
- SORD (sorbitol dehydrogenase): Juvenile amyotrophic lateral sclerosis (ORPHA:300605, very frequent)
- ALS2 (alsin Rho guanine nucleotide exchange factor ALS2): amyotrophic lateral sclerosis type 2, juvenile (OMIM:205100); Juvenile amyotrophic lateral sclerosis (ORPHA:300605, very frequent)
- SYNE1 (spectrin repeat containing nuclear envelope protein 1): Juvenile amyotrophic lateral sclerosis (ORPHA:300605, very frequent)
- HNRNPA2B1 (heterogeneous nuclear ribonucleoprotein A2/B1): Inclusion body myopathy with Paget disease of bone and frontotemporal dementia (ORPHA:52430, occasional)
- ANG (angiogenin): amyotrophic lateral sclerosis type 9 (OMIM:611895); Amyotrophic lateral sclerosis (ORPHA:803, obligate)
- TRPM7 (transient receptor potential cation channel subfamily M member 7): amyotrophic lateral sclerosis-parkinsonism-dementia complex (OMIM:105500)
- MAPT (microtubule associated protein tau): semantic dementia (OMIM:600274, 8/10)
- CYLD (CYLD lysine 63 deubiquitinase): frontotemporal dementia and/or amyotrophic lateral sclerosis 8 (OMIM:619132)
- GLE1 (GLE1 RNA export mediator): Amyotrophic lateral sclerosis (ORPHA:803, obligate)
- DCTN1 (dynactin subunit 1): Amyotrophic lateral sclerosis (ORPHA:803, obligate); amyotrophic lateral sclerosis type 1 (OMIM:105400)
- NEK1 (NIMA related kinase 1): amyotrophic lateral sclerosis, susceptibility to, 24 (OMIM:617892, 3/3); Amyotrophic lateral sclerosis (ORPHA:803, obligate)
- SETX (senataxin): amyotrophic lateral sclerosis type 4 (OMIM:602433)
- VAPB (VAMP associated protein B and C): Amyotrophic lateral sclerosis (ORPHA:803, obligate); amyotrophic lateral sclerosis type 8 (OMIM:608627)
- OPTN (optineurin): amyotrophic lateral sclerosis type 12 (OMIM:613435, 8/8); Amyotrophic lateral sclerosis (ORPHA:803, obligate)
- SIGMAR1 (sigma receptor chaperone 1): Juvenile amyotrophic lateral sclerosis (ORPHA:300605, very frequent); amyotrophic lateral sclerosis type 16 (OMIM:614373)
- PFN1 (profilin 1): Amyotrophic lateral sclerosis (ORPHA:803, obligate); amyotrophic lateral sclerosis type 18 (OMIM:614808)
- C9orf72 (C9orf72-SMCR8 complex subunit): frontotemporal dementia and/or amyotrophic lateral sclerosis 1 (OMIM:105550)
- UNC13A (unc-13 homolog A): Amyotrophic lateral sclerosis (ORPHA:803, obligate)
- ANXA11 (annexin A11): amyotrophic lateral sclerosis type 23 (OMIM:617839, 12/12); Amyotrophic lateral sclerosis (ORPHA:803, obligate)
- TUBA4A (tubulin alpha 4a): amyotrophic lateral sclerosis type 22 (OMIM:616208, 8/8)
- TARDBP (TAR DNA binding protein): amyotrophic lateral sclerosis type 10 (OMIM:612069, 3/3); Amyotrophic lateral sclerosis (ORPHA:803, obligate); Juvenile amyotrophic lateral sclerosis (ORPHA:300605, very frequent)
- HNRNPA1 (heterogeneous nuclear ribonucleoprotein A1): Amyotrophic lateral sclerosis (ORPHA:803, obligate); amyotrophic lateral sclerosis type 20 (OMIM:615426); Inclusion body myopathy with Paget disease of bone and frontotemporal dementia (ORPHA:52430, occasional)
- SPTLC2 (serine palmitoyltransferase long chain base subunit 2): Juvenile amyotrophic lateral sclerosis (ORPHA:300605, very frequent)
- SOD1 (superoxide dismutase 1): Amyotrophic lateral sclerosis (ORPHA:803, obligate); amyotrophic lateral sclerosis type 1 (OMIM:105400)
